Set: srh-83
Species: Caenorhabditis elegans
Database: WormEnrichr library GO Biological Process 2018
Set type: genes annotated to a Gene Ontology biological process

Genes (34):
- srh-73 (Serpentine Receptor, class H)
- srh-68 (Serpentine Receptor, class H)
- srh-227 (Serpentine Receptor, class H)
- srh-217 (Serpentine Receptor, class H)
- srh-216 (Serpentine Receptor, class H)
- srh-223 (Serpentine Receptor, class H)
- srh-104 (Serpentine Receptor, class H)
- srh-69 (Serpentine Receptor, class H)
- srh-229 (Serpentine Receptor, class H)
- srh-218 (Serpentine Receptor, class H)
- srh-70 (Serpentine Receptor, class H)
- srh-220 (Serpentine Receptor, class H)
- srh-78 (Serpentine Receptor, class H)
- srh-222 (Serpentine Receptor, class H)
- srh-72 (Serpentine receptor class H-72)
- srh-82 (Serpentine Receptor, class H)
- srh-105 (Serpentine Receptor, class H)
- pkc-1 (Protein kinase C;Protein kinase C-like 1B)
- srh-102 (Serpentine Receptor, class H)
- srh-75 (Serpentine Receptor, class H)
- srh-215 (Serpentine Receptor, class H)
- srh-109 (Serpentine Receptor, class H)
- srh-67 (Serpentine Receptor, class H)
- srh-212 (Serpentine Receptor, class H)
- srh-79 (Serpentine Receptor, class H)
- srh-74 (Serpentine Receptor, class H)
- srh-219 (Serpentine Receptor, class H)
- srh-71 (Serpentine Receptor, class H)
- srh-76 (Serpentine Receptor, class H)
- srh-100 (Serpentine Receptor, class H)
- odr-10 (Serpentine receptor class r-10)
- srh-211 (G protein-coupled receptor;Serpentine Receptor, class H)
- srh-63 (Serpentine Receptor, class H)
- srh-214 (Serpentine Receptor, class H)
